endocardium formation (GO:0060214)
Danio rerio, FishEnrichr library GO Biological Process GeneRIF

Set type: genes linked to the term through PubMed papers that mention both

Genes (12):
- serpine1 (serpin peptidase inhibitor, clade E (nexin, plasminogen activator inhibitor type 1), member 1)
- hmmr (hyaluronan mediated motility receptor)
- id4 (inhibitor of DNA binding 4)
- heg1 (heart development protein with EGF like domains 1)
- acvrl1 (activin A receptor like type 1)
- nrg1 (neuregulin 1)
- gna13b (G protein subunit alpha 13b)
- s1pr2 (sphingosine-1-phosphate receptor 2)
- klf2a (KLF transcription factor 2a)
- efnb2a (ephrin B2a)
- notch1a (notch receptor 1a)
- krit1 (KRIT1 ankyrin repeat containing)
